Organism: Schizosaccharomyces pombe
Source: PomBase single-locus phenotype annotations

Genes whose perturbation gives this phenotype (8):
- asc1 (methionyl and glutamyl-tRNA synthetase cofactor): asc1delta (deletion, Other) PMID:31285271
- int6 (translation initiation factor): int6delta (deletion, cell growth assay) PMID:11134033
- rpb4 (DNA-directed RNA polymerase II subunit Rpb4): rpb4+ (wild_type, Knockdown, Other) PMID:30862564
- rpb7 (DNA-directed RNA polymerase II subunit Rpb7): rpb7+ (wild_type, Knockdown, Other) PMID:30862564
- sck2 (serine/threonine protein kinase S6K family Sck2): sck2delta (deletion, Other) PMID:24463365
- sum1 (translation initiation factor eIF3i): sum1-ts (fusion_or_chimera, Not assayed or wild type, Other) PMID:12006658; sum1+ (wild_type, Overexpression, Other) PMID:12006658
- sum3 (translation initiation RNA helicase Sum3): ded1-61 (unknown, Not assayed or wild type, gel electrophoresis) PMID:10725227
- tif1 (translation initiation factor eIF4A Tif1): tif1-d3 (unknown, Overexpression, Particle size and count assay) PMID:10462529

Further genes annotated to more specific terms (2):
wis1, sty1

Phenotype: decreased cytoplasmic translational initiation
A cellular process phenotype observed in the vegetative growth phase of the life cycle in which the occurrence of translational initiation in the cytoplasm is decreased.
Identifier: FYPO:0003125
Synonyms: decreased cytoplasmic translation initiation; decreased cytoplasmic translational initiation during vegetative growth; reduced cytoplasmic translational initiation
Parent terms: is a decreased translation; is a abnormal cytoplasmic translation
Child terms with annotated genes: decreased cytoplasmic translational initiation during cellular response to oxidative stress (2); decreased cytoplasmic translational initiation during cellular response to osmotic stress (2)
